Organism: Homo sapiens
Source: Harmonizome dataset HPO Gene-Disease Associations
Set type: phenotype
Association: gene-phenotype associations by mapping disease genes to disease phenotypes
Measurement: association by data aggregation

Genes (7):
CTSC FH GNAS NRAS PHGDH TP53 ZSWIM6

Gene list: abnormality of the choroid plexus
An abnormality of the choroid plexus, which is the area in the cerebral ventricles in which cerebrospinal fluid is produced by modified ependymal cells. (Human Phenotype Ontology, HP_0007376)
Link: http://compbio.charite.de/hpoweb/showterm?id=HP:0007376
